# fourth segment of antenna

Organism: Drosophila melanogaster
Source: FlyBase phenotype annotations (phenotypic class, or the anatomical structure affected)

A small ring at the base of the 5th segment, where it attaches to the 3rd segment.

Genes whose perturbation gives this phenotype (2):
- pb (proboscipedia): pb<hs.PB> PMID:9178011
- rn (rotund): rn<89386>; rn<921503>; rn<920017>; 2 more

Identifier: FBbt:00004516
Synonyms: antennal segment 4
Parent terms: is a basal cylinder
